Organism: Homo sapiens
Source: DSigDB
Evidence: approved drug, PubChem bioassay activity

Targets (2):
- SLC6A2 (solute carrier family 6 member 2)
- SLC6A3 (solute carrier family 6 member 3): IC50 0.079 uM; Ki 0.11 uM

Compound: methylphenidate
